ACETAZOLAMIDE
Homo sapiens, Harmonizome dataset DGIdb Drug Targets 2026

A thiadiazole that has formula C4H6N4O3S2. (Chemical Entities of Biological Interest Ontology, CHEBI_27690)

Link: https://dgidb.org/results?searchType=drug&searchTerms=ACETAZOLAMIDE
Set type: drug
Association: protein-drug associations by data aggregation and curation
Measurement: association by data aggregation

Genes (13):
CA3 CA12 AQP4 CA4 AQP1 CA1 CA14 MMP12 CA2 CA7 MMP2 HLA-B NOS1
